Organism: Homo sapiens
Source: miEAA, miRTarBase mature

microRNAs (37):
hsa-miR-1277-5p, hsa-miR-146a-3p, hsa-miR-183-3p, hsa-miR-190a-3p, hsa-miR-200a-5p, hsa-miR-200b-5p, hsa-miR-301a-5p, hsa-miR-301b-5p, hsa-miR-3129-3p, hsa-miR-365a-3p, hsa-miR-365b-3p, hsa-miR-3675-3p, hsa-miR-3921, hsa-miR-3925-3p, hsa-miR-3927-5p, hsa-miR-3976, hsa-miR-4279, hsa-miR-4502, hsa-miR-4534, hsa-miR-4653-3p, hsa-miR-4653-5p, hsa-miR-4703-3p, hsa-miR-4712-5p, hsa-miR-5011-5p, hsa-miR-515-5p,
hsa-miR-519e-5p, hsa-miR-5571-5p, hsa-miR-5583-5p, hsa-miR-5694, hsa-miR-600, hsa-miR-629-3p, hsa-miR-6514-5p, hsa-miR-6758-5p, hsa-miR-6856-5p, hsa-miR-766-3p, hsa-miR-770-5p, hsa-miR-8082

microRNA set: ZNF675
